microRNA set: CLEC12A
Species: Homo sapiens
Database: miEAA, miRTarBase mature

microRNAs (12):
hsa-miR-154-3p, hsa-miR-190a-3p, hsa-miR-3074-3p, hsa-miR-329-3p, hsa-miR-362-3p, hsa-miR-3941, hsa-miR-4789-3p, hsa-miR-4789-5p, hsa-miR-487a-3p, hsa-miR-5011-5p, hsa-miR-603, hsa-miR-8485
